Organism: Homo sapiens
Source: Harmonizome dataset GeneRIF Biological Term Annotations
Set type: biological term
Association: gene-biological term associations from literature-supported statements describing functions of genes
Measurement: association by literature curation

Genes (11):
IL6 IDUA MMP9 DPYSL5 CX3CR1 CXCL8 TNF VDR CSF3 IL10 BTD

Set: myelopathy
